# HP_REDUCED_CIRCULATING_GROWTH_HORMONE_CONCENTRATION

Organism: Homo sapiens
Source: MSigDB 2026.2.Hs, Human Phenotype Ontology

Reduced circulating growth hormone concentration. Concentration of growth hormone in the blood circulation below normal limits. []

Members (32):
GLI2, PROP1, DNA2, IGFALS, MANF, DSG1, SNAPIN, KMT2D, MPV17, MAU2, MAP2K1, ROBO1, PNPLA6, MARS2, FANCI, GH1, RNU4-2, PTBP1, POU1F1, STAT5B, CD274, DOT1L, OTX2, RNU6ATAC, TRA2B,
RAP1B, ZRSR2, KDM6A, GNAQ, TMEM67, CREBBP, NRAS

Exact source: HP:0034323
